GPR37
Homo sapiens, miEAA, NPInter mature

microRNAs (125):
- hsa-miR-103a-2-5p
- hsa-miR-106a-3p
- hsa-miR-106b-3p
- hsa-miR-1229-3p
- hsa-miR-1237-3p
- hsa-miR-1248
- hsa-miR-1250-5p
- hsa-miR-1257
- hsa-miR-1278
- hsa-miR-1283
- hsa-miR-1284
- hsa-miR-1290
- hsa-miR-1297
- hsa-miR-1298-5p
- hsa-miR-1305
- hsa-miR-130a-3p
- hsa-miR-1323
- hsa-miR-137-3p
- hsa-miR-138-1-3p
- hsa-miR-141-3p
- hsa-miR-142-3p
- hsa-miR-143-3p
- hsa-miR-155-3p
- hsa-miR-15b-3p
- hsa-miR-16-2-3p
- hsa-miR-17-3p
- hsa-miR-186-3p
- hsa-miR-187-3p
- hsa-miR-195-3p
- hsa-miR-2054
- hsa-miR-20a-3p
- hsa-miR-20b-3p
- hsa-miR-2113
- hsa-miR-2115-3p
- hsa-miR-2116-3p
- hsa-miR-216a-3p
- hsa-miR-219a-2-3p
- hsa-miR-22-3p
- hsa-miR-223-3p
- hsa-miR-23a-3p
- hsa-miR-23b-3p
- hsa-miR-26a-2-3p
- hsa-miR-26b-3p
- hsa-miR-29a-3p
- hsa-miR-29b-2-5p
- hsa-miR-29c-3p
- hsa-miR-300
- hsa-miR-302a-3p
- hsa-miR-302f
- hsa-miR-3065-3p
- hsa-miR-3121-3p
- hsa-miR-3123
- hsa-miR-3133
- hsa-miR-3142
- hsa-miR-3149
- hsa-miR-3163
- hsa-miR-32-3p
- hsa-miR-323b-3p
- hsa-miR-335-3p
- hsa-miR-338-3p
- hsa-miR-340-3p
- hsa-miR-342-3p
- hsa-miR-34b-3p
- hsa-miR-367-3p
- hsa-miR-371a-3p
- hsa-miR-373-3p
- hsa-miR-374b-3p
- hsa-miR-380-3p
- hsa-miR-381-3p
- hsa-miR-410-3p
- hsa-miR-4256
- hsa-miR-4275
- hsa-miR-4280
- hsa-miR-4297
- hsa-miR-4317
- hsa-miR-452-3p
- hsa-miR-466
- hsa-miR-488-3p
- hsa-miR-508-3p
- hsa-miR-513b-5p
- hsa-miR-516a-3p
- hsa-miR-516b-3p
- hsa-miR-519c-3p
- hsa-miR-519d-3p
- hsa-miR-520d-3p
- hsa-miR-520g-3p
- hsa-miR-520h
- hsa-miR-524-3p
- hsa-miR-526b-3p
- hsa-miR-545-3p
- hsa-miR-548a-3p
- hsa-miR-548e-3p
- hsa-miR-548f-3p
- hsa-miR-548g-3p
- hsa-miR-548k
- hsa-miR-548m
- hsa-miR-548o-3p
- hsa-miR-548q
- hsa-miR-548t-5p
- hsa-miR-548u
- hsa-miR-548x-3p
- hsa-miR-549a-3p
- hsa-miR-551b-3p
- hsa-miR-561-3p
- hsa-miR-568
- hsa-miR-570-3p
- hsa-miR-577
- hsa-miR-590-3p
- hsa-miR-593-3p
- hsa-miR-595
- hsa-miR-606
- hsa-miR-607
- hsa-miR-616-3p
- hsa-miR-630
- hsa-miR-643
- hsa-miR-656-3p
- hsa-miR-7-1-3p
- hsa-miR-7-2-3p
- hsa-miR-758-3p
- hsa-miR-767-3p
- hsa-miR-802
- hsa-miR-888-3p
- hsa-miR-9-3p
- hsa-miR-93-3p
- hsa-miR-942-5p
